GO term: negative regulation of L-leucine import across plasma membrane
Species: Rattus norvegicus
Database: Gene Ontology annotations
Description: Any process that stops, prevents or reduces the frequency, rate or extent of L-leucine import across plasma membrane.
Identifier: GO:1905533
Synonyms: down regulation of L-leucine import into cell; down-regulation of L-leucine import into cell; downregulation of L-leucine import into cell; negative regulation of L-leucine import into cell
Parent terms: is a negative regulation of organic acid transport; is a negative regulation of transmembrane transport; is a negative regulation of amino acid transport; is a regulation of L-leucine import across plasma membrane
Regulates: negatively regulates L-leucine import across plasma membrane
Aspect: biological process
Evidence codes: ISO sequence orthology

Genes annotated directly (2):
- Slc43a2 (solute carrier family 43 member 2): acts upstream of or within, ISO
- Slc43a1 (solute carrier family 43 member 1): acts upstream of or within, ISO
